# type 1 diabetes mellitus

Organism: Xenopus laevis
Source: Alliance of Genome Resources disease annotations
Evidence codes: IEA electronic annotation

A diabetes mellitus that is characterized by destruction of pancreatic beta cells resulting in absent or extremely low insulin production.

Associated genes (176):
- ace.L: marker via orthology, IEA based on ACE (Hsa) | implicated via orthology, IEA based on ACE (Hsa)
- ache.L: marker via orthology, IEA based on ACHE (Hsa)
- ache.S: marker via orthology, IEA based on ACHE (Hsa)
- acp1.L: implicated via orthology, IEA based on ACP1 (Hsa)
- acp1.S: implicated via orthology, IEA based on ACP1 (Hsa)
- adipoq.L: marker via orthology, IEA based on ADIPOQ (Hsa)
- adipoq.S: marker via orthology, IEA based on ADIPOQ (Hsa)
- aldh2.L: implicated via orthology, IEA based on ALDH2 (Hsa)
- aoc3.L: marker via orthology, IEA based on AOC3 (Hsa)
- aoc3.S: marker via orthology, IEA based on AOC3 (Hsa)
- apoa1.L: marker via orthology, IEA based on APOA1 (Hsa)
- apoa1.S: marker via orthology, IEA based on APOA1 (Hsa)
- apob.L: marker via orthology, IEA based on APOB (Hsa)
- apob.S: marker via orthology, IEA based on APOB (Hsa)
- apoe.L (apolipoprotein E L homeolog): marker via orthology, IEA based on APOE (Hsa)
- apoe.S: marker via orthology, IEA based on APOE (Hsa)
- apom.L: implicated via orthology, IEA based on APOM (Hsa)
- b2m.L (beta-2-microglobulin L homeolog): implicated via orthology, IEA based on B2M (Hsa)
- b2m.S: implicated via orthology, IEA based on B2M (Hsa)
- bank1.L: implicated via orthology, IEA based on BANK1 (Hsa)
- bche.L: implicated via orthology, IEA based on BCHE (Hsa)
- bche.S: implicated via orthology, IEA based on BCHE (Hsa)
- bchel.L: implicated via orthology, IEA based on BCHE (Hsa)
- bchel.S: implicated via orthology, IEA based on BCHE (Hsa)
- bglap.S: marker via orthology, IEA based on BGLAP (Hsa)
- btc.L: implicated via orthology, IEA based on BTC (Hsa)
- btc.S: implicated via orthology, IEA based on BTC (Hsa)
- c3.L: marker via orthology, IEA based on C3 (Hsa)
- c3.S: marker via orthology, IEA based on C3 (Hsa)
- casp9.S: marker via orthology, IEA based on CASP9 (Hsa)
- cblb.L: implicated via orthology, IEA based on CBLB (Hsa)
- cblb.S: implicated via orthology, IEA based on CBLB (Hsa)
- ccl5.L: implicated via orthology, IEA based on CCL5 (Hsa)
- ccl5.S: implicated via orthology, IEA based on CCL5 (Hsa)
- ccr2.L: implicated via orthology, IEA based on CCR2 (Hsa)
- ccr2.S: implicated via orthology, IEA based on CCR2 (Hsa)
- cd28.L: marker via orthology, IEA based on CD28 (Hsa) | implicated via orthology, IEA based on CD28 (Hsa)
- cd28.S: marker via orthology, IEA based on CD28 (Hsa) | implicated via orthology, IEA based on CD28 (Hsa)
- cd38.L (CD38 molecule L homeolog): implicated via orthology, IEA based on CD38 (Hsa)
- cd40.L: marker via orthology, IEA based on CD40 (Hsa)
- cd40.S: marker via orthology, IEA based on CD40 (Hsa)
- cd40lg.L: marker via orthology, IEA based on CD40LG (Hsa)
- cd40lg.S: marker via orthology, IEA based on CD40LG (Hsa)
- cd86.L: implicated via orthology, IEA based on CD86 (Hsa)
- cd86.S: implicated via orthology, IEA based on CD86 (Hsa)
- cfb.L: implicated via orthology, IEA based on CFB (Hsa)
- cfb.S: implicated via orthology, IEA based on CFB (Hsa)
- clec16a.L: implicated via orthology, IEA based on CLEC16A (Hsa)
- clec16a.S (C-type lectin domain family 16 member A S homeolog): implicated via orthology, IEA based on CLEC16A (Hsa)
- cp.L: marker via orthology, IEA based on CP (Hsa)
- crp.2.L: marker via orthology, IEA based on CRP (Hsa)
- crp.2.S: marker via orthology, IEA based on CRP (Hsa)
- crp.4.L: marker via orthology, IEA based on CRP (Hsa)
- crp.L: marker via orthology, IEA based on CRP (Hsa)
- ctla4.L: implicated via orthology, IEA based on CTLA4 (Hsa)
- ctla4.S (cytotoxic T-lymphocyte associated protein 4 S homeolog): implicated via orthology, IEA based on CTLA4 (Hsa)
- cxcl10.L: marker via orthology, IEA based on CXCL10 (Hsa)
- cxcl10.S: marker via orthology, IEA based on CXCL10 (Hsa)
- cxcl12.L: implicated via orthology, IEA based on CXCL12 (Hsa)
- cxcl12.S: implicated via orthology, IEA based on CXCL12 (Hsa)
- cyp27b1.L: implicated via orthology, IEA based on CYP27B1 (Hsa)
- cyp27b1.S: implicated via orthology, IEA based on CYP27B1 (Hsa)
- cyp2k4.4.L: marker via orthology, IEA based on CYP2E1 (Hsa)
- cyp2r1.L: implicated via orthology, IEA based on CYP2R1 (Hsa)
- cyp2r1.S: implicated via orthology, IEA based on CYP2R1 (Hsa)
- ddx39b.L: implicated via orthology, IEA based on DDX39B (Hsa)
- edn1.L: marker via orthology, IEA based on EDN1 (Hsa)
- edn1.S: marker via orthology, IEA based on EDN1 (Hsa)
- eif2ak3.L (eukaryotic translation initiation factor 2 alpha kinase 3 L homeolog): implicated via orthology, IEA based on EIF2AK3 (Hsa)
- eif2ak3.S: implicated via orthology, IEA based on EIF2AK3 (Hsa)
- ets1.L: implicated via orthology, IEA based on ETS1 (Hsa)
- ets1.S: implicated via orthology, IEA based on ETS1 (Hsa)
- f7.S: implicated via orthology, IEA based on F7 (Hsa)
- fas.S: marker via orthology, IEA based on FAS (Hsa)
- faslg.L: marker via orthology, IEA based on FASLG (Hsa)
- faslg.S: marker via orthology, IEA based on FASLG (Hsa)
- foxp3.L: implicated via orthology, IEA based on FOXP3 (Hsa)
- foxp3.S: implicated via orthology, IEA based on FOXP3 (Hsa)
- g6pd.L: marker via orthology, IEA based on G6PD (Hsa)
- g6pd.S: marker via orthology, IEA based on G6PD (Hsa)
- gad2.L: implicated via orthology, IEA based on GAD2 (Hsa)
- gal.2.L: marker via orthology, IEA based on GAL (Hsa)
- gal.2.S: marker via orthology, IEA based on GAL (Hsa)
- gc.S: implicated via orthology, IEA based on GC (Hsa)
- gh1.L: implicated via orthology, IEA based on GH1 (Hsa)
- gh1.S: implicated via orthology, IEA based on GH1 (Hsa)
- ghr.L: marker via orthology, IEA based on GHR (Hsa)
- ghr.S: marker via orthology, IEA based on GHR (Hsa)
- gpx3.L: marker via orthology, IEA based on GPX3 (Hsa)
- gpx3.S: marker via orthology, IEA based on GPX3 (Hsa)
- gstm1.S: implicated via orthology, IEA based on GSTM1 (Hsa)
- hbegf.L: implicated via orthology, IEA based on HBEGF (Hsa)
- hbegf.S (heparin-binding EGF-like growth factor S homeolog): implicated via orthology, IEA based on HBEGF (Hsa)
- hdac1.L: marker via orthology, IEA based on HDAC1 (Hsa)
- hdac1.S: marker via orthology, IEA based on HDAC1 (Hsa)
- hdac2.L (histone deacetylase 2 L homeolog): marker via orthology, IEA based on HDAC2 (Hsa)
- hdac2.S: marker via orthology, IEA based on HDAC2 (Hsa)
- hdac3.S: marker via orthology, IEA based on HDAC3 (Hsa)
- hnf1a.L: implicated via orthology, IEA based on HNF1A (Hsa)
- hnf1a.S: implicated via orthology, IEA based on HNF1A (Hsa)
- hsd11b2.L: marker via orthology, IEA based on HSD11B2 (Hsa)
- ica1.L: implicated via orthology, IEA based on ICA1 (Hsa)
- ica1.S: implicated via orthology, IEA based on ICA1 (Hsa)
- igf1.L: implicated via orthology, IEA based on IGF1 (Hsa) | marker via orthology, IEA based on IGF1 (Hsa)
- igf1.S (insulin like growth factor 1 S homeolog): marker via orthology, IEA based on IGF1 (Hsa) | implicated via orthology, IEA based on IGF1 (Hsa)
- igf2r.L: implicated via orthology, IEA based on IGF2R (Hsa)
- il10.L: marker via orthology, IEA based on IL10 (Hsa)
- il10.S: marker via orthology, IEA based on IL10 (Hsa)
- il18.L: marker via orthology, IEA based on IL18 (Hsa)
- il18.S (interleukin 18 gene 1 S homeolog): marker via orthology, IEA based on IL18 (Hsa)
- il1b.L (interleukin 1 beta L homeolog): marker via orthology, IEA based on IL1B (Hsa)
- il1b.S (interleukin 1 beta S homeolog): marker via orthology, IEA based on IL1B (Hsa)
- il1r1.S: implicated via orthology, IEA based on IL1R1 (Hsa)
- il6.L: marker via orthology, IEA based on IL6 (Hsa) | implicated via orthology, IEA based on IL6 (Hsa)
- il6.S: implicated via orthology, IEA based on IL6 (Hsa) | marker via orthology, IEA based on IL6 (Hsa)
- ins.L: implicated via orthology, IEA based on INS (Hsa)
- ins.S: implicated via orthology, IEA based on INS (Hsa)
- isl1.L: implicated via orthology, IEA based on ISL1 (Hsa)
- isl1.S: implicated via orthology, IEA based on ISL1 (Hsa)
- lipc.L: marker via orthology, IEA based on LIPC (Hsa)
- lipc.S: marker via orthology, IEA based on LIPC (Hsa)
- lta.L: implicated via orthology, IEA based on LTA (Hsa) | marker via orthology, IEA based on LTA (Hsa)
- lta.S: marker via orthology, IEA based on LTA (Hsa) | implicated via orthology, IEA based on LTA (Hsa)
- mbl2.L: implicated via orthology, IEA based on MBL2 (Hsa)
- mthfr.L: implicated via orthology, IEA based on MTHFR (Hsa)
- mthfr.S: implicated via orthology, IEA based on MTHFR (Hsa)
- ncam1.L: marker via orthology, IEA based on NCAM1 (Hsa)
- ncam1.S (neural cell adhesion molecule 1 S homeolog): marker via orthology, IEA based on NCAM1 (Hsa)
- neurod1.L: implicated via orthology, IEA based on NEUROD1 (Hsa)
- neurod1.S: implicated via orthology, IEA based on NEUROD1 (Hsa)
- notch4.S: implicated via orthology, IEA based on NOTCH4 (Hsa)
- plat.L: marker via orthology, IEA based on PLAT (Hsa)
- prrc2a.L (proline rich coiled-coil 2A L homeolog): implicated via orthology, IEA based on PRRC2A (Hsa)
- prrc2a.S: implicated via orthology, IEA based on PRRC2A (Hsa)
- ptpn22.L: implicated via orthology, IEA based on PTPN22 (Hsa)
- ptprn.L: implicated via orthology, IEA based on PTPRN (Hsa)
- ptprn.S: implicated via orthology, IEA based on PTPRN (Hsa)
- ptprn2.L: implicated via orthology, IEA based on PTPRN2 (Hsa)
- ptprn2.S: implicated via orthology, IEA based on PTPRN2 (Hsa)
- ran.L: implicated via orthology, IEA based on RAN (Hsa)
- ran.S: implicated via orthology, IEA based on RAN (Hsa)
- serpinf1.L: marker via orthology, IEA based on SERPINF1 (Hsa)
- sh2b3.L: implicated via orthology, IEA based on SH2B3 (Hsa)
- sh2b3.S: implicated via orthology, IEA based on SH2B3 (Hsa)
- slc11a1.L: implicated via orthology, IEA based on SLC11A1 (Hsa)
- slc18a2.L (solute carrier family 18 member A2 L homeolog): marker via orthology, IEA based on SLC18A2 (Hsa)
- slc18a2.S: marker via orthology, IEA based on SLC18A2 (Hsa)
- sod1.L: implicated via orthology, IEA based on SOD1 (Hsa)
- sod1.S: implicated via orthology, IEA based on SOD1 (Hsa)
- sod2.L: implicated via orthology, IEA based on SOD2 (Hsa)
- sod2.S: implicated via orthology, IEA based on SOD2 (Hsa)
- srebf2.L: implicated via orthology, IEA based on SREBF2 (Hsa)
- srebf2.S: implicated via orthology, IEA based on SREBF2 (Hsa)
- tap2.L: implicated via orthology, IEA based on TAP2 (Hsa)
- tbp.L: implicated via orthology, IEA based on TBP (Hsa)
- tbp.S: implicated via orthology, IEA based on TBP (Hsa)
- tf.L: implicated via orthology, IEA based on TF (Hsa)
- tf.S: implicated via orthology, IEA based on TF (Hsa)
- tgfb1.L: marker via orthology, IEA based on TGFB1 (Hsa)
- tgfb1.S: marker via orthology, IEA based on TGFB1 (Hsa)
- timp2.L: marker via orthology, IEA based on TIMP2 (Hsa)
- timp2.S: marker via orthology, IEA based on TIMP2 (Hsa)
- tlr2.L: implicated via orthology, IEA based on TLR2 (Hsa)
- tlr2.S (toll like receptor 2 S homeolog): implicated via orthology, IEA based on TLR2 (Hsa)
- tlr3.L: implicated via orthology, IEA based on TLR3 (Hsa)
- tnf.L: implicated via orthology, IEA based on TNF (Hsa)
- tnf.S (tumor necrosis factor S homeolog): implicated via orthology, IEA based on TNF (Hsa)
- tnfsf10.L: marker via orthology, IEA based on TNFSF10 (Hsa)
- tnfsf10.S: marker via orthology, IEA based on TNFSF10 (Hsa)
- vcam1.L: marker via orthology, IEA based on VCAM1 (Hsa)
- vcam1.S: marker via orthology, IEA based on VCAM1 (Hsa)
- wfs1.L: implicated via orthology, IEA based on WFS1 (Hsa)
- wfs1.S: implicated via orthology, IEA based on WFS1 (Hsa)
- xylt1.L: implicated via orthology, IEA based on XYLT1 (Hsa)
- xylt1.S: implicated via orthology, IEA based on XYLT1 (Hsa)
- zpbp2.L: marker via orthology, IEA based on ZPBP2 (Hsa)

Further genes annotated to more specific terms (3):
cisd2.S cisd2.L dock8.L

Identifier: DOID:9744
Synonyms: autoimmune diabetes; brittle diabetes mellitus; CHILDHOOD ONSET DIABETES MELLITUS; diabetes mellitus, type I; IDDM; IDDM1
Parent terms: is a autoimmune disease of endocrine system; is a primary immunodeficiency disease; is a diabetes mellitus
Child terms with annotated genes: latent autoimmune diabetes in adults (2); Wolcott-Rallison syndrome (2); immune dysregulation-polyendocrinopathy-enteropathy-X-linked syndrome (3); type 1 diabetes mellitus 2 (2); type 1 diabetes mellitus 20 (2); Wolfram syndrome (4)
